Organism: Homo sapiens
Source: ChIP-Atlas target genes
Method: ChIP-seq peaks within 1 kb of the transcription start site, averaged over public experiments; at most 1,000 genes are listed

Genes ranked by mean peak score (1000):
HSPA9, MRPL48, MRPL4, TSC1, GFI1B, CYCS, ZNF687, STN1, INTS10, DPP8, SLC25A6, UBOX5, FASTKD5, CCNE1, PTK6, ATP5MG, DAGLB, ATP5MC3, ZNF787, ZNF768, SH2B1, DNAJC11, AP5S1, EXOSC4, TOMM40,
UNC13D, SEPTIN9, NRL, DCAF11, UPP1, ZFAND5, AMER1, ATP5F1B, ATF1, PSD, FBXL15, NFE2L2, NRSN2, DMTN, ZNF764, GSPT1, RSPH3, TIGD5, EEF1D, ZNF527, UBE2I, PKM, AIFM2, RNF121, LOC100133315,
PPIB, SOCS7, NPAS4, ZC2HC1C, ACYP1, KRABD2, SLC7A5, COMTD1, TIMM13, COX8A, KPNB1, TMEM161B, SERTAD1, SIRT5, YWHAG, ZNF747, AKR1B1, NEURL2, CTSA, MACROH2A1, ACAD9, SLC4A8, CELF3, SFXN5, EGLN1,
SETX, C1RL, SLC24A1, INTS14, NOP16, HIGD2A, P4HB, TSPAN13, NUDT3, BMF, POLE4, SMG1, KLHL18, KIF9, SPAG9, MPV17L2, KPNA7, PFKM, VPS26C, ADAMTS10, HSP90B1, GPRC5A, C19orf33, GDI2, PSMC3IP,
MAN2C1, JARID2, LDHB, AHCY, RBM34, GOT1, ZCCHC14, MED26, ZNF582, DECR1, MYL5, ATP5ME, TK1, ARHGEF12, ZNF444, USP19, WDR36, DGAT1, ZNF446, MIDN, HNRNPUL1, TRIP11, CD99L2, CENPN, PXMP2,
POLE, TTI2, NDUFS7, AFG3L2, MKRN2, ARID3A, REEP3, JMJD1C, METTL18, FIRRM, PREX1, ISOC2, SPTLC2, NT5C2, ZNF76, ATP5MF-PTCD1, ATP5MF, RFT1, KRT80, ERRFI1, PPIA, CHCHD10, CCS, CCDC87, MSANTD4,
PANK2, NOXA1, PPP3CB, GTPBP8, CHD2, PPP6R3, TATDN1, NDUFB9, HADHB, HADHA, MICOS10-NBL1, MICOS10, C15orf61, MRPL28, BLOC1S1, MTRNR2L8, ANKRD39, FAM234A, NHLRC1, SCARB1, CLUL1, MATCAP1, TNRC6B, RXFP4, CHRFAM7A,
EEF1A1, HERC2, AMN1, DDIT3, SMU1, CCDC106, IBTK, LEMD3, TXNRD1, ABCA5, SFXN4, FBXL5, RELA, NUP50, ANKRD18A, ESRRA, TRIQK, SNX15, TXN2, SMAD7, MED23, PXMP4, MSI2, NT5E, LOC100289561,
NDUFA6, RBCK1, VPS29, RAD9B, LARP1, DLD, GPR3, ABHD17C, E2F4, TSKU, SLF2, MTFP1, DHX40, ARL2BP, FZD1, TMEM63C, DNAH7, B4GALT5, NME2, STPG1, NIPAL3, MTRNR2L2, AVPI1, TMEM184C, CAPRIN2,
TRAF4, VCL, GSTM4, SCARA5, PDCD5, ZNF341, SHBG, SAT2, PHF8, ALDH3B1, MTX2, WDR82, BMAL1, CCDC71L, PON3, MYO18A, STEAP1, LIG3, POM121, C1orf53, TBC1D15, ZBTB49, LYAR, PPIF, PDE8A,
CYRIB, PUSL1, ACAP3, C1GALT1, COX6A1, NEK3, ZFYVE27, SRXN1, ADISSP, ZC3H10, TEX264, LAMTOR5, RBAK-RBAKDN, RBAK, GOLGA1, RRP9, RILPL1, PARP3, OGFOD2, PRADC1, LMTK3, CCT7, PLP2, RHBDD3, EWSR1,
EPHX2, XPC, LSM3, KHDRBS3, C6orf136, ZFP1, NDUFB1, CPSF2, CAPN1, CDC25B, AP3M2, PGP, IFNAR1, NIPAL2, WDR13, ELP5, CTDNEP1, H4C8, CHKA, NBR1, RBL1, TMEM185B, NR2F6, PDHX, APIP,
CLUH, AASDH, MB, NDUFAF5, ESF1, H4C9, TPRA1, USP42, DYNLT4, BUD13, BTBD19, FZD4, IL13RA1, CLPX, COX14, CRYZL2P-SEC16B, PDK1, UBR1, MAP4K1, EIF3K, GPT2, ATP2B1, ITPR2, ATP5MC2, AKAP11,
CD46, NOC3L, PBDC1, COQ10B, TRUB1, PTPRH, ODC1, RBM18, MRRF, DOLPP1, PIAS3, JUNB, TIMMDC1, RCOR3, SDF4, B3GALT6, MUL1, MTUS1, CCNL1, TPI1, POLR2D, VWA5A, OGDH, EPS8L2, DEAF1,
BAZ2A, PPIP5K2, GIN1, SDHD, SPATA17, SLFN13, GPATCH2, ARID4A, ACSS2, ANO6, UCKL1, TMEM268, PELATON, TTC32, RABEP1, REXO5, RABEP2, PROCA1, ERI2, ZNF23, CLYBL, SRP19, MAFK, PHF7, NAPEPLD,
BAP1, MLLT11, CDC42SE1, TRIP4, SMIM12, HSPA6, TARS1, DMPK, AXL, IFRD1, CPNE2, ST8SIA1, MTRFR, BACE2, SPPL2A, FEM1B, PGM1, MGAT5, SRRM2, CAAP1, NUP62CL, DNAAF6, RUSC1, CYB5B, ATXN7,
PAFAH1B1, H2BC21, H2AC21, H2AC20, SLC25A10, RPP25, FTCDNL1, CDK9, ANTXR1, SIRT4, ADRM1, DUS2, DDX28, CCNT1, COX5B, B3GALT5, HENMT1, SMARCD3, STOML2, ARRB1, CD59, FUNDC2, EP400, GSTA4, MXRA7,
NAGLU, STXBP3, CACYBP, TFRC, ZCCHC7, SETD1A, IER3IP1, FAM199X, ATL3, NARS1, UBE2D2, POM121C, BZW1, ANKRD13D, ZFP36L2, FGL1, MEST, FDXACB1, CFAP68, SPIN1, NAGK, ZFP3, YEATS4, EEF2K, CA2,
UBE2S, RPL17-C18orf32, RPL17, ATP5MC1, MRS2, PDE4A, LZTS3, LRRC73, MMACHC, CCDC163, IQSEC3, PTMS, OXNAD1, DPH3, ACADM, CNOT6L, CHAC2, DENND4B, TIGAR, TMEM9, TAPBPL, UNKL, RXRA, PDE2A, NUDT5,
CDC123, BCL3, SKIDA1, STK25, SLC39A10, FAM193A, JADE2, CDKN2AIP, BECN1, TYW2, LUC7L2, FMC1-LUC7L2, FMC1, ZNF805, RAB35, BDH1, AJM1, TIMM17A, STEAP1B, COQ7, STAMBPL1, MUC5B, VDAC3, RUNDC3B, CAVIN3,
EGFR, CNOT1, MRPS30, CIAO2A, RNASEH1, GAPDH, CENPBD1P, AP3S1, TRIM11, BNIP1, CIITA, TMEM102, NIPA2, ZMAT5, UQCR10, ALDH3A2, PAIP2, NKIRAS2, DNAJC7, LCOR, NIBAN2, PER1, NFE2L1, ZNF181, RERG,
ARID2, MERTK, PIGO, PEPD, MED17, POLR1D, LNX2, SRSF6, SLC61A1, TRIM44, SLC25A45, C6orf47, ARMC5, SYNGR2, SLC22A4, DKK1, CBFA2T2, RNF227, TTC21A, GORASP1, AGMAT, LIAT1, BCL7C, KAT8, MARCHF5,
CPEB3, GLIS2, RAMAC, MAPRE1, RBM25, UQCRC1, RHOQ, CYP51A1, ATP6V1E2, HNF4G, GPR137, MFSD6, TRAP1, PPP5D1P, CALM3, SERBP1, SERPINE1, SHPRH, DELE1, RALGDS, PTPN14, SLC39A1, CREB3L4, BAMBI, ARNT2,
TRIM67, NADK2, WHR1, DXO, GATAD2A, ECI2, RPL34, PTBP1, H2AC19, H2AC18, NCBP3, MPND, CDIP1, ZNF460, RNPS1, FAM81A, PRKAR1A, APOC1, LRRFIP2, PDXK, TMTC3, KDM5C, FUCA1, CEP290, MRPS2,
PIERCE1, ZNF397, UBE2B, CDKL3, SPATA9, SMC3, RHOBTB3, ARHGAP19, AKAP1, RNPC3, TOB1, NDUFB5, MRPL47, MAPK7, B9D1, RPL27, HMGN3, PEF1, EOLA1, TIMM10, FAR1, NIPSNAP2, HEATR5A, GABARAP, TMEM125,
TFAM, RGPD2, RGPD1, UBE2Q1, RNF113A, RALBP1, NDUFA1, TSLIG1, RBBP4, ZNF473, VRK3, GSTO1, ADCK1, MDK, CHD3, LDHA, NFILZ, DDX50, UBALD2, SNF8, CAPN2, TMEM230, TIMM10B, ARFIP2, ACBD5,
NAT10, ATG4D, SLC25A38, NQO1, MRM1, HTATIP2, DIP2A, NETO2, LMNA, NUP42, NFKBIA, COQ8A, ABCA3, ANKEF1, CXorf58, CEP295, C19orf12, GNAI2, H2BC15, H2AC15, POLR2H, FAABTP, OSGIN1, BLTP3B, CHCHD3,
DCAKD, CDCA7L, RSRC1, RCCD1, C12orf57, SMG5, UGGT1, MRPL12, HSD17B11, RPRD2, HNRNPA0, CCNB1IP1, PPP5C, STK32C, LRRC27, EMC4, ME3, DUSP3, HTR5A, CHMP5, BAG1, ZNF628, SNRPE, CYP1B1, RAD50,
SEMA4B, ATP2A2, NFX1, TEF, PHACTR4, NOM1, DNAJC28, CLN8, TLCD2, PLD3, C19orf47, IFT52, FUT8, COPG1, TGIF1, RAD54L2, MAP2K3, GGT1, E2F6, ZFR2, SMC5, PWWP2B, GINS1, TMEM220, ABTB2,
H2BC18, NR1D1, EGLN2, CCR7, ZBTB43, BTBD1, KCNIP3, DOK7, SURF6, PRPSAP1, STS, PUDP, HUS1, PHB2, AKR1E2, RHBDD1, NDUFAF4, KLHL32, ANK1, TIMM22, SECISBP2, PIK3CD, SMDT1, ZNF770, EVI5,
KDM4A, PCBP1, ZNF480, IREB2, POLR3B, MIDEAS, IDH1, ZNF552, PGAM1, GRAMD1A, EXOC3L4, CEP41, STX18, LYSMD3, EIF3CL, EIF3C, TOLLIP, CNTLN, CENPH, KGD4, NUCKS1, SEMA4G, MTRES1, HDAC11, FANCA,
AARSD1, RAB37, PEMT, SRPK2, SLC60A2, CLINT1, ZNF302, TMEM184A, TYMSOS, TYMS, H2BC12, H2AC12, CDK13, ITPK1, DAZAP1, FH, CDK5RAP3, NDUFA12, RRP1B, HUWE1, HSF2BP, OR1F1, POLR3D, SEC61A2, DCLRE1C,
TLE5, SLC25A19, BCAR3, SLC20A1, NUFIP2, LEKR1, SMAD3, RBM12, ENAH, CPNE1, THRA, METTL23, JMJD6, SUGP2, ARMC6, SLC39A9, RANBP3, NDUFS2, NANOS2, ERH, UBB, NSD2, SSNA1, PIGW, MYO19,
EMC8, COX4I1, ANAPC2, TPCN1, TCIM, DRC10, FAM117B, POMT2, GSTZ1, GGCX, CSRP1, TACO1, CTSL, CCN5, SFXN1, PDSS1, RNF43, COX10, SCAF11, WDR24, RBBP5, STK38L, EIF1B, ZNF274, MICA,
TMED1, H4C16, CDK20, CPLX2, CDK16, TMEM43, PRAF2, CHCHD4, POLM, YIF1B, PCLAF, ABCB8, LIMK1, PPP1R9A, HMGCS1, ZBTB7B, ZBTB45, USP43, KCTD9, DNMT3A, CDCA2, TSEN54, KDM3A, COPB1, CDHR2,
CASKIN2, NINL, CCDC97, PRR5, ARPP19, UBXN4, ZBED8L, BRD1, SNAPC3, SFSWAP, NR0B2, LUC7L3, PRELID3B, LSM14A, FAN1, VPS9D1, ERCC1, COPS7A, ZDHHC23, FAM114A1, NDUFS3, KBTBD4, FOXK2, CISD1, ZNF12,
CLPTM1L, CCDC93, ARL14EP, ANKRD28, FBXW11, RNASEK, BLCAP, KLF8, KAT5, TUBGCP3, TP53INP2, NOL12, CRTC2, ZBTB25, ZBTB1, SPDYE14, SPDYE10, ZFAND3, IL1RAP, EPAS1, TSC2, NTHL1, CRTC3, COQ9, CIAPIN1,
BIRC7, BRIP1, TIMM44, SLC25A44, EZR, SLC33A1, SLC25A13, MPDU1, LOC100996842, TES, THUMPD3, LRIG2, CCAR2, TOMM40L, FTL, DIABLO, TTC39B, TCTN3, RPS14, PIF1, MRPL15, AURKB, SPAG7, PC, QNG1,
TSFM, FASTKD4, SLC4A11, HAGH, GEMIN2, FAHD1, TMCO6, CSNK1A1, MOK, LRP6, KIF22, GZF1, SPRTN, POLDIP3, EXOC8, STAT3, PSMD9, PPP1R26, IPO7, HPD, TTC33, PRDM10, DNAJB12, ITFG2, GRIN2D,
RASGRP2, IDH3A, DNAJA3, ATP8B3, SNX6, KATNA1, CITED2, PDCD6, CFAP43, TJP1, MTRNR2L9, GNE, BMS1, OAT, MROH1, DHRS7B, CELSR3, CARD19, SCRN2, NDUFAB1, GRK2, OTUD6B, IP6K1, CWC25, KHSRP

Factor: NR5A2 (nuclear receptor subfamily 5 group A member 2)
